regulation of cell fate commitment
Canis lupus familiaris, Gene Ontology annotations

Any process that modulates the frequency, rate or extent of cell fate commitment. Cell fate commitment is the commitment of cells to specific cell fates and their capacity to differentiate into particular kinds of cells. Positional information is established through protein signals that emanate from a localized source within a cell (the initial one-cell zygote) or within a developmental field.

Identifier: GO:0010453
Parent terms: is a regulation of developmental process; is a regulation of cellular process
Regulates: regulates cell fate commitment
Child terms with annotated genes: negative regulation of cell fate commitment (8); positive regulation of cell fate commitment (4); regulation of cell fate specification (4); regulation of T-helper 17 cell lineage commitment (8)
Aspect: biological process
Evidence codes: IEA electronic annotation

Genes annotated directly (2):
- BMP4 (bone morphogenetic protein 4): involved in, IEA
- GDF3 (growth differentiation factor 3): involved in, IEA

Further genes annotated to more specific terms (13):
IL23A, BRD2, STAT5A, GLIS1, DKK1, JAK3, WNT3A, MESP1, LOXL3, CD69, SOX17, EP300, TBX21
